Organism: Homo sapiens
Source: MSigDB 2026.2.Hs, GO biological process

Members (16):
RAB39A, RAB34, RAB7B, RAB7A, SRPX, PLA2G5, SYT7, VIPAS39, RAB14, TMEM175, PIKFYVE, CLN3, ARL8B, RAB20, CORO1A, VPS33B

Gene set: GOBP_PHAGOLYSOSOME_ASSEMBLY
phagolysosome assembly
Exact source: GO:0001845
